regulation of macroautophagy
Homo sapiens, Harmonizome dataset GO Biological Process Annotations 2023

Any process that modulates the frequency, rate or extent of macroautophagy. (Gene Ontology, GO_0016241)

Link: http://amigo.geneontology.org/amigo/term/GO_0016241
Set type: biological process
Association: gene-biological process associations from curated gene annotations
Measurement: association by literature curation

Genes (97):
- MAP3K7 (mitogen-activated protein kinase kinase kinase 7)
- CLN3 (CLN3 lysosomal/endosomal transmembrane protein, battenin)
- RUFY4 (RUN and FYVE domain containing 4)
- WDR24 (WD repeat domain 24)
- EXOC8 (exocyst complex component 8)
- ATP6V1E2 (ATPase H+ transporting V1 subunit E2)
- BECN1 (beclin 1)
- PINK1 (PTEN induced kinase 1)
- SNX6 (sorting nexin 6)
- DCN (decorin)
- IL4 (interleukin 4)
- ATP6V1B2 (ATPase H+ transporting V1 subunit B2)
- PIK3CA (phosphatidylinositol-4,5-bisphosphate 3-kinase catalytic subunit alpha)
- SESN2 (sestrin 2)
- CAPN1 (calpain 1)
- ATP13A2 (ATPase cation transporting 13A2)
- SESN1 (sestrin 1)
- SNX5 (sorting nexin 5)
- ATP6V1D (ATPase H+ transporting V1 subunit D)
- TBC1D25 (TBC1 domain family member 25)
- AKT1 (AKT serine/threonine kinase 1)
- ATP6V1C1 (ATPase H+ transporting V1 subunit C1)
- SNX32 (sorting nexin 32)
- SESN3 (sestrin 3)
- ATP6V1C2 (ATPase H+ transporting V1 subunit C2)
- VPS35 (VPS35 retromer complex component)
- IKBKG (inhibitor of nuclear factor kappa B kinase regulatory subunit gamma)
- PIK3C3 (phosphatidylinositol 3-kinase catalytic subunit type 3)
- SH3GLB1 (SH3 domain containing GRB2 like, endophilin B1)
- CLEC16A (C-type lectin domain containing 16A)
- C9orf72 (C9orf72-SMCR8 complex subunit)
- SUPT5H (SPT5 homolog, DSIF elongation factor subunit)
- SMCR8 (SMCR8-C9orf72 complex subunit)
- PRKACA (protein kinase cAMP-activated catalytic subunit alpha)
- TBK1 (TANK binding kinase 1)
- ATP6V1B1 (ATPase H+ transporting V1 subunit B1)
- QSOX1 (quiescin sulfhydryl oxidase 1)
- STING1 (stimulator of interferon response cGAMP interactor 1)
- EXOC4 (exocyst complex component 4)
- NRBP2 (nuclear receptor binding protein 2)
- UBQLN1 (ubiquilin 1)
- ATG12 (autophagy related 12)
- WAC (WW domain containing adaptor with coiled-coil)
- ATP6V0A2 (ATPase H+ transporting V0 subunit a2)
- SCOC (short coiled-coil protein)
- ATP6V1A (ATPase H+ transporting V1 subunit A)
- ERN1 (endoplasmic reticulum to nucleus signaling 1)
- NEDD4 (NEDD4 E3 ubiquitin protein ligase)
- CASP3 (caspase 3)
- GAPDH (glyceraldehyde-3-phosphate dehydrogenase)
- ATP6V0C (ATPase H+ transporting V0 subunit c)
- ATP6V0E1 (ATPase H+ transporting V0 subunit e1)
- VPS26A (VPS26 retromer complex component A)
- BNIP3L (BCL2 interacting protein 3 like)
- LRRK2 (leucine rich repeat kinase 2)
- TRIM13 (tripartite motif containing 13)
- EPM2A (EPM2A glucan phosphatase, laforin)
- ATP6V0D2 (ATPase H+ transporting V0 subunit d2)
- ATP6V1G2 (ATPase H+ transporting V1 subunit G2)
- UBQLN2 (ubiquilin 2)
- SIRT1 (sirtuin 1)
- ATP6V1E1 (ATPase H+ transporting V1 subunit E1)
- LZTS1 (leucine zipper tumor suppressor 1)
- GBA1 (glucosylceramidase beta 1)
- PRKAA2 (protein kinase AMP-activated catalytic subunit alpha 2)
- USP36 (ubiquitin specific peptidase 36)
- ATP6V0B (ATPase H+ transporting V0 subunit b)
- MTMR8 (myotubularin related protein 8)
- ATP6V1G1 (ATPase H+ transporting V1 subunit G1)
- PIK3R4 (phosphoinositide-3-kinase regulatory subunit 4)
- ATP6V1H (ATPase H+ transporting V1 subunit H)
- GNAI3 (G protein subunit alpha i3)
- CAPNS1 (calpain small subunit 1)
- ATP6V0A1 (ATPase H+ transporting V0 subunit a1)
- MTOR (mechanistic target of rapamycin kinase)
- VPS26B (VPS26 retromer complex component B)
- CDK5 (cyclin dependent kinase 5)
- BNIP3 (BCL2 interacting protein 3)
- CDK5R1 (cyclin dependent kinase 5 regulatory subunit 1)
- TSC2 (TSC complex subunit 2)
- ATG5 (autophagy related 5)
- ATG14 (autophagy related 14)
- TSC1 (TSC complex subunit 1)
- GPSM1 (G protein signaling modulator 1)
- LACRT (lacritin)
- ULK1 (unc-51 like autophagy activating kinase 1)
- ATP6V0D1 (ATPase H+ transporting V0 subunit d1)
- MAPK8 (mitogen-activated protein kinase 8)
- LARP1 (La ribonucleoprotein 1, translational regulator)
- EXOC7 (exocyst complex component 7)
- UCHL1 (ubiquitin C-terminal hydrolase L1)
- RHEBP1 (RHEB pseudogene 1)
- PAFAH1B2 (platelet activating factor acetylhydrolase 1b catalytic subunit 2)
- TECPR1 (tectonin beta-propeller repeat containing 1)
- HDAC6 (histone deacetylase 6)
- ATP6V0E2 (ATPase H+ transporting V0 subunit e2)
- KDR (kinase insert domain receptor)
